# Blood expression cluster 20: Non-specific - DNA binding

Organism: Homo sapiens
Source: Human Protein Atlas

Genes (266):
ABO, ACBD3, ACIN1, AFDN, AKAP19, ALOX5, AMN1, ANKRD40CL, ANKRD49, ARGFX, ARL11, ARL5B, ARMH2, ATP23, ATP6V0D2, ATP9B, BLOC1S2, BPTF, BRAF, BRD4, C2orf80, C6orf47, CABYR, CAPN15, CAPN3,
CCBE1, CCDC157, CCDC194, CCDC200, CCDC71L, CCL22, CCNYL1, CD82, CDK12, CDK13, CDK19, CFAP54, CHD2, CLCN4, CLEC16A, COX6B2, CPB1, CR1, CREBBP, CRIPT, CRIPTO, CSAD, CTCFL, CWC25, CXCR4,
CYP1A2, DACT3, DEFB105A, DIP2B, DNAAF11, DNASE1, DYRK1A, ELAVL2, ENSG00000285082, ENSG00000285733, ENSG00000291302, EP300, ERCC4, ESAM, ETFBKMT, F2RL3, FADS6, FAM240B, FAM241A, FANCD2OS, FAXDC2, FBLIM1, FBXO46, FBXW7, FKRP,
FLACC1, FRMPD1, GALNT14, GFAP, GGTLC2, GINM1, GK5, GNAZ, GNG8, GOLGA1, GOLGA2, GPR157, GRAMD1C, GTF2H2C, GVQW3, H2AC7, H2BC12, H2BC18, H3C4, H4C2, H4C3, HECW1, HMBOX1, HTR3B, HYAL4,
IFT56, IGFL4, INO80D, INSC, IQANK1, IQCN, IRAG2, ITSN2, JMJD1C, KCNC1, KCNRG, KIAA0040, KIAA0319, KIAA1958, KIF13A, KIFC3, KIN, KLK2, KLLN, LAT2, LEAP2, LENG8, LGALSL, LHFPL5, LMBRD1,
LOC127898562, LRP8, LRRC37A3, LRRC74BNL, LRRC8E, LTBP1, MAB21L3, MALL, MAN2A2, MARCHF8, MINDY2, MIPOL1, MKNK2, MORC4, MORN3, MPV17L, MRLN, MTFMT, NADK2, NBPF9, NCF1, NEU1, NFE2L1, NFKB2, NKX3-1,
NMNAT1, NMNAT3, NPIPB13, NPIPB3, NPR3, NRDE2, NSD2, NSD3, NSUN7, NT5C3A, NUAK2, OCLN, OGA, OPHN1, OR4D9, OR5AS1, OR7C1, OR7G2, OSER1, OTUD1, PAEP, PCDHB13, PCF11, PCGF5, PEBP4,
PGBD4, PIK3CA, PLEKHM3, PNISR, POC1B-GALNT4, POLM, PPFIA1, PRRC2C, RABGEF1, RASEF, REV3L, RFX1, RGPD6, RILPL1, RNF103-CHMP3, RNF111, RPS4Y2, RSBN1L, SCAF1, SCRG1, SLC19A3, SLC25A15, SLC35E3, SLC3A1, SLF1,
SMIM18, SMIM22, SP100, SP110, SPACA7, SPATA31G1, SPIRE2, SSBP2, SYN3, SYP, TARM1, TBC1D8B, TBX6, TCEANC2, TCF23, TCP11L2, TESK2, TGFBR2, THRB, TINCR, TLCD2, TMCC3, TMEM150C, TMEM154, TMEM169,
TMEM212, TMEM213, TMF1, TNK2, TNKS, TNRC6B, TPD52L1, TPST1, TREML2, TRIM56, TRIM58, TRIM72, TSPAN19, TSTD3P, UBN2, UBXN7, UPF2, UQCRHL, USF3, USP29, UTS2R, WDPCP, WWC3, ZCCHC2, ZFP36L1,
ZFP42, ZMAT1, ZNF117, ZNF347, ZNF397, ZNF429, ZNF446, ZNF471, ZNF486, ZNF493, ZNF66, ZNF70, ZNF713, ZNF774, ZNF8, ZNF844
